# phasmid neuron

Organism: Caenorhabditis elegans
Source: WormBase anatomy annotations
Further genes annotated only to more specific terms: 719

neuron of phasmid sensillum

Genes expressed here (85):
- aak-2 (5'-AMP-activated protein kinase catalytic subunit alpha-2): WBPaper00044832
- aakg-4 (CBS domain-containing protein): WBPaper00044832
- age-1 (Phosphatidylinositol 3-kinase age-1): uncertain, WBPaper00041188
- arl-13 (ADP-ribosylation factor-like protein 13B): WBPaper00006525; WBPaper00026601; WBPaper00036362; 1 more
- avr-14 (Ig-like domain-containing protein;Neurotransmitter-gated ion-channel ligand-binding domain-containing protein): WBPaper00040034
- bbs-1 (BBSome complex member BBS1): WBPaper00006525; WBPaper00024175
- bbs-2 (BBSome complex member bbs-2): WBPaper00006525; WBPaper00024175 | enriched, WBPaper00029359
- bbs-5 (BBSome complex member bbs-5): WBPaper00006525; WBPaper00013451
- bbs-8 (Tetratricopeptide repeat protein 8): WBPaper00024175
- bltp-2 (FMP27/BLTP2/Hobbit GFWDK motif-containing RBG unit domain-containing protein): WBPaper00006525 | enriched, WBPaper00029359
- ccep-290 (uncharacterized protein): WBPaper00049372
- cdkl-1 (Cyclin-dependent kinase-like 1;cyclin-dependent kinase): WBPaper00053681
- ceh-23 (Homeobox protein ceh-23): partial, WBPaper00024595
- che-12 (Crescerin-like protein che-12): WBPaper00031483; WBPaper00048578
- che-13 (Intraflagellar transport protein che-13): WBPaper00005786
- ckr-1 (G-protein coupled receptors family 1 profile domain-containing protein): WBPaper00062141
- cyp-37B1 (Cytochrome P450): uncertain, WBPaper00040808
- daf-1 (Cell surface receptor daf-1): WBPaper00004282
- daf-41 (Co-chaperone protein daf-41): WBPaper00046600
- dgtr-1 (Acyltransferase): WBPaper00006525; WBPaper00038444
- dmd-3 (Doublesex- and mab-3-related transcription factor dmd-3): WBPaper00031953
- dyf-11 (TRAF3-interacting protein 1): WBPaper00006525; WBPaper00028949; WBPaper00031483; 2 more
- dyf-18 (Protein kinase domain-containing protein): WBPaper00026601; WBPaper00054177
- dyf-5 (Serine/threonine-protein kinase dyf-5): WBPaper00006525; WBPaper00028949; WBPaper00029264; 1 more
- dyf-6 (Intraflagellar transport protein 46 homolog): WBPaper00027360
- dylt-2 (Tctex1 domain-containing protein 2): WBPaper00006525; WBPaper00025051; WBPaper00026601
- dyrb-1 (Dynein light chain roadblock): WBPaper00039784
- F41E7.9 (RING-type domain-containing protein): WBPaper00006525; WBPaper00028949
- F47G4.5 (Katanin_con80 domain-containing protein): WBPaper00049039
- F55G11.7 (CUB-like domain-containing protein): partial, WBPaper00029438
- F59G1.4 (LisH domain-containing protein;VQ domain-containing protein): WBPaper00028914
- gpa-13 (Guanine nucleotide-binding protein alpha-13 subunit): WBPaper00024365
- gpc-1 (Guanine nucleotide-binding protein subunit gamma): WBPaper00006525 | enriched, WBPaper00029359
- hmg-6 (HMG box domain-containing protein): partial, WBPaper00029055
- hrg-7 (Aspartic protease 10): WBPaper00051344
- hsf-1 (Heat shock transcription factor hsf-1): WBPaper00060830
- ift-139 (Tetratricopeptide repeat protein 21 homolog): WBPaper00049995; WBPaper00055367
- ift-81 (Intraflagellar transport protein 81 homolog): WBPaper00028949
- ifta-1 (Anaphase-promoting complex subunit 4-like WD40 domain-containing protein): WBPaper00026601; WBPaper00028563
- ifta-2 (Intraflagellar transport associated protein 2): WBPaper00028471
- ins-2 (putative insulin-like peptide beta-type 2): WBPaper00004623
- irk-1 (Inward rectifier potassium channel irk-1): WBPaper00040701
- kap-1 (Kinesin-associated protein): WBPaper00006525; WBPaper00003466; WBPaper00003751
- klp-11 (Kinesin-like protein): WBPaper00003466
- lev-10 (CUB domain-containing protein): WBPaper00064181
- lys-1 (Lysozyme-like protein 1): partial, WBPaper00029438
- mapk-15 (Mitogen-activated protein kinase 15): WBPaper00053176
- mec-8 (RRM domain-containing protein): WBPaper00062197
- mks-3 (Meckelin): WBPaper00035930; WBPaper00039866
- ncx-3 (Calx-beta domain-containing protein): WBPaper00043925
- nekl-4 (Serine/threonine-protein kinase D1044.8): WBPaper00060497
- nhr-90 (Nuclear hormone receptor family member nhr-90): partial, WBPaper00029055
- nmgp-1 (Neuronal Membrane GlycoProtein): WBPaper00062210
- nphp-1 (Nephrocystin-1-like protein): WBPaper00006525; WBPaper00025119 | uncertain, WBPaper00027772
- nphp-2 (ANK_REP_REGION domain-containing protein): WBPaper00046152; WBPaper00026601; WBPaper00040842
- nphp-4 (uncharacterized protein): WBPaper00025119; WBPaper00027772
- npr-10 (G-protein coupled receptors family 1 profile domain-containing protein): WBPaper00061871
- nubp-1 (Cytosolic Fe-S cluster assembly factor NUBP1 homolog): WBPaper00043889
- nud-1 (Nuclear migration protein nudC): WBPaper00004895
- osm-1 (Intraflagellar transport protein osm-1): WBPaper00006525; WBPaper00003751; WBPaper00029131 | enriched, WBPaper00029359
- osm-12 (BBSome complex member bbs-7): WBPaper00024175
- osm-3 (Osmotic avoidance abnormal protein 3): WBPaper00003466
- osm-5 (Intraflagellar transport protein 88 homolog): WBPaper00004603
- osm-6 (Intraflagellar transport protein 52 C-terminal domain-containing protein): WBPaper00003751; WBPaper00031375
- osta-1 (Organic solute transporter alpha-like protein 1): WBPaper00042256
- rabs-5 (FYVE-type domain-containing protein): WBPaper00053872
- rbg-3 (Rab-GAP TBC domain-containing protein): WBPaper00026699
- rhgf-1 (Guanine nucleotide exchange factor): WBPaper00006266
- ric-8 (Chaperone ric-8;Synembryn;Synembryn-A): WBPaper00006525; WBPaper00028949
- shl-1 (BTB domain-containing protein): WBPaper00028359
- srr-3 (Gustatory receptor): WBPaper00053510
- srr-4 (Serpentine Receptor, class R): WBPaper00053510
- stam-1 (Signal transducing adapter molecule 1): WBPaper00030801
- svh-5 (ETS domain-containing protein;Ets-domain protein): WBPaper00006525 | partial, WBPaper00004512
- T22D1.3 (CBS domain-containing protein;Inosine-5'-monophosphate dehydrogenase): WBPaper00006525 | enriched, WBPaper00029359
- tba-5 (Tubulin alpha chain): WBPaper00038484
- tbx-40 (Putative T-box protein 40): partial, WBPaper00029055
- tctn-1 (Tectonic domain-containing protein): WBPaper00048761
- tmc-1 (Transmembrane channel-like protein 1): WBPaper00053659
- tmem-218 (uncharacterized protein): WBPaper00049372
- tsp-6 (Tetraspanin): WBPaper00062669
- ttll-11 (Tubulin polyglutamylase ttll-11): WBPaper00053343
- uggt-1 (UDP-Glucose Glycoprotein glucosylTransferase): WBPaper00040397
- vps-35 (Vacuolar protein sorting-associated protein 35): WBPaper00028914
- vrk-1 (Serine/threonine-protein kinase VRK1): WBPaper00028914

Genes expressed here: WBPaper00006525 (74):
gst-10, srd-15, R10F2.5, srh-15, R05G6.1, rer-1, shc-1, rga-6, srb-3, srab-11, strt-10, srx-114, gst-38, gpx-6, sra-14, istr-1, srab-14, ech-1.2, spg-20, nhr-4, trp-2, scd-2, ant-1.4, bris-1, klp-20,
mdt-15, srb-6, sru-38, srz-45, srx-110, srab-12, let-92, gpa-10, srg-7, prps-1, str-90, ceh-44, srt-70, klp-13, sre-43, srab-20, srh-79, dao-3, srab-8, nas-31, pap-1, nex-4, sre-31, odr-8, srh-18,
nhr-20, pat-2, ift-20, srab-9, rege-1, Y108G3AL.2, srz-1, dyf-2, eif-3.H, osm-10, R144.10, K04F10.2, srxa-6, abts-1, srxa-15, sre-27, frm-8, srxa-7, nekl-3, pptr-1, dmd-5, sra-39, epg-6, ufd-3

Genes expressed here: WBPaper00025051 (4):
- che-11 (WD_REPEATS_REGION domain-containing protein)
- xbx-3 (X-BoX promoter element regulated)
- tub-1 (Tubby protein homolog 1)
- xbx-6 (Protein lifeguard 1-like)

Genes expressed here: WBPaper00026601 (4):
dyf-13, mksr-2, dyf-1, mks-6

Genes expressed here: WBPaper00029055 (6):
- nhr-178 (Nuclear Hormone Receptor family)
- nhr-57 (Nuclear hormone receptor family member nhr-57)
- blmp-1 (B lymphocyte-induced maturation protein 1 homolog)
- nhr-258 (Nuclear Hormone Receptor family)
- K12H6.12 (C2H2-type domain-containing protein)
- lin-48 (Transcription factor ovo-like homolog lin-48)

Genes expressed here: WBPaper00039866 (5):
- F10E9.1 (uncharacterized protein)
- F55A4.3 (Stress-associated endoplasmic reticulum protein)
- tmem-17 (transmembrane 17 domain-containing protein)
- tmem-231 (Transmembrane protein 231)
- Y53G8AM.4 (RING-type domain-containing protein)

Genes expressed here: enriched, WBPaper00029359 (24):
- egl-3 (Neuroendocrine convertase 2)
- sft-4 (Surfeit locus protein 4 homolog)
- unc-57 (Endophilin-A homolog)
- rpy-1 (43 kDa receptor-associated protein of the synapse homolog)
- srlf-1 (SXP/RAL-2 family protein Ani s 5-like cation-binding domain-containing protein)
- phac-1 (Phosphatase and actin regulator 2)
- ajm-1 (Apical junction molecule;Apical junction molecule ajm-1)
- zag-1 (Zinc finger E-box-binding homeobox protein zag-1)
- qua-1 (Protein qua-1)
- ldb-1 (LIM domain-binding protein 1;LIM interaction domain-containing protein)
- snt-4 (C2 domain-containing protein)
- add-1 (Adducin-related protein 1;Class II aldolase/adducin N-terminal domain-containing protein)
- sti-1 (Stress-induced-phosphoprotein 1)
- grd-14 (GRounDhog (hedgehog-like family))
- cmk-1 (Calcium/calmodulin-dependent protein kinase type 1)
- myo-2 (Myosin-2)
- mkk-4 (MAP kinase kinase mkk-4)
- snb-1 (Synaptobrevin-1)
- rgef-1 (Ras guanyl-releasing protein 3)
- uig-1 (PH domain-containing protein;Protein vav)
- unc-26 (Synaptojanin)
- unc-10 (Rab-3-interacting molecule unc-10)
- let-721 (Electron transfer flavoprotein-ubiquinone oxidoreductase, mitochondrial)
- sre-6 (Serpentine receptor class epsilon-6)

Genes expressed here: uncertain, WBPaper00053510 (4):
- srg-66 (Serpentine receptor class gamma)
- srh-210 (pseudo)
- srh-62 (Serpentine Receptor, class H)
- srr-7 (Gustatory receptor)

Identifier: WBbt:0006753
Parent terms: is a ciliated neuron; part of phasmid sensillum
Child terms with annotated genes: PHA (691); PHB (740)
